# Mayaro virus nonstructural protein nsP3

Organism: Homo sapiens
Source: Enrichr library Virus-Host PPI P-HIPSTer 2020
Set type: human proteins that interact, or are predicted to interact, with a virus or viral protein
Resource: http://phipster.org/

Genes (16):
- GRB2 (growth factor receptor bound protein 2)
- YWHAE (tyrosine 3-monooxygenase/tryptophan 5-monooxygenase activation protein epsilon)
- SRC (SRC proto-oncogene, non-receptor tyrosine kinase)
- YWHAZ (tyrosine 3-monooxygenase/tryptophan 5-monooxygenase activation protein zeta)
- YWHAB (tyrosine 3-monooxygenase/tryptophan 5-monooxygenase activation protein beta)
- ARHGEF4 (Rho guanine nucleotide exchange factor 4)
- AHCY (adenosylhomocysteinase)
- BAG3 (BAG cochaperone 3)
- ATM (ATM serine/threonine kinase)
- STAT1 (signal transducer and activator of transcription 1)
- STAT3 (signal transducer and activator of transcription 3)
- YWHAH (tyrosine 3-monooxygenase/tryptophan 5-monooxygenase activation protein eta)
- YWHAG (tyrosine 3-monooxygenase/tryptophan 5-monooxygenase activation protein gamma)
- VCP (valosin containing protein)
- YWHAQ (tyrosine 3-monooxygenase/tryptophan 5-monooxygenase activation protein theta)
- ESR1 (estrogen receptor 1)
